Organism: Homo sapiens
Source: Probes & Drugs

Targets (11):
- AVPR1B (arginine vasopressin receptor 1B): antagonist; biochemical pActivity 6.8
- MAPK1 (mitogen-activated protein kinase 1): biochemical pActivity 5.4
- AVPR1A (arginine vasopressin receptor 1A): antagonist; biochemical pActivity 8.5; cellular pActivity 9.07; drug target
- OXTR (oxytocin receptor): antagonist; biochemical pActivity 6.75
- RORC (RAR related orphan receptor C): biochemical pActivity 4.45
- FFP: biochemical pActivity 4.7
- TSHR (thyroid stimulating hormone receptor): biochemical pActivity 4.7
- CYP3A4 (cytochrome P450 family 3 subfamily A member 4): biochemical pActivity 5.7
- FFAR4 (free fatty acid receptor 4): cellular pActivity 5.32
- ALOX15 (arachidonate 15-lipoxygenase): biochemical pActivity 4.8
- AVPR2 (arginine vasopressin receptor 2): antagonist; biochemical pActivity 6.75; cellular pActivity 6.75

Compound: RELCOVAPTAN
